Disease: glucocorticoid deficiency 1
Species: Xenopus laevis
Database: Alliance of Genome Resources disease annotations
Description: A familial glucocorticoid deficiency that has material basis in homozygous or compound heterozygous mutation in the gene encoding melanocortin-2 receptor, which is also referred to as adrenocorticotropin receptor, on chromosome 18p11.
Identifier: DOID:0080621
Synonyms: ACTH resistance; adrenal unresponsiveness to ACTH; familial glucocorticoid deficiency 1; FGD1; GCCD1
Parent terms: is a autosomal recessive disease; is a familial glucocorticoid deficiency; is a steroid inherited metabolic disorder; is a Adrenal Insufficiency
Evidence codes: IEA electronic annotation

Associated genes (1):
- mc2r.L (melanocortin 2 receptor L homeolog): implicated via orthology, IEA based on MC2R (Hsa)
